# TMEM186

Organism: Homo sapiens
Source: Enrichr library BioPlex 2017
Set type: proteins that physically interact with the named protein or belong to its complex
Resource: http://bioplex.hms.harvard.edu/

Genes (21):
FADS3, HEATR3, HTR3A, HTR3C, IPPK, LPAR1, MPPE1, POTEE, RANBP6, SDC2, SLC24A5, SLC39A4, SLC7A1, SPPL2B, SYP, TM4SF20, TMEM171, TSPAN5, TUBGCP5, VIPR2, ZDHHC7
